increased opacity of vitreous body
Mus musculus, Mouse Genome Informatics, Mammalian Phenotype annotations of single-gene genotypes

the transparent gel filling the inner portion of the eyeball between the lens and retina becomes cloudy and impervious to light

Identifier: MP:0002700
Synonyms: increased opacity of corpus vitreum; increased opacity of eyeball; increased opacity of hyaloid body; increased opacity of vitreal body; increased opacity of vitreum; increased vitreous body opacity
Parent terms: is a abnormal vitreous body morphology

Genes whose perturbation gives this phenotype (5):
- Asxl1 (ASXL transcriptional regulator 1): Asxl1<tm1a(EUCOMM)Wtsi>/Asxl1<+> PMID:23870131
- Bmp4 (bone morphogenetic protein 4): Bmp4<tm1Blh>/Bmp4<+> PMID:11722794
- Kat14 (lysine acetyltransferase 14): Kat14<tm1a(KOMP)Wtsi>/Kat14<tm1a(KOMP)Wtsi> PMID:24652767
- Trp53 (transformation related protein 53): Trp53<tm1Tyj>/Trp53<tm1Tyj> PMID:10393064
- Ttr (transthyretin): Ttr<tm1.1Smoc>/? PMID:29360446
